Organism: Mus musculus
Source: Gene Ontology annotations
Aspect: biological process
Evidence codes: IBA biological aspect of ancestor; IDA direct assay; IEA electronic annotation; ISO sequence orthology; ISS sequence or structural similarity

Genes annotated directly (2):
- Slc13a2 (solute carrier family 13 (sodium-dependent dicarboxylate transporter), member 2): involved in, ISS; IBA; ISO; IEA
- Slc13a5 (solute carrier family 13 (sodium-dependent citrate transporter), member 5): involved in, IDA PMID:26324167; IBA; IEA; ISO

GO term: fumarate transport
The directed movement of fumarate into, out of or within a cell, or between cells, by means of some agent such as a transporter or pore.
Identifier: GO:0015741
Parent terms: is a C4-dicarboxylate transport
